Organism: Macaca mulatta
Source: Gene Ontology annotations
Aspect: molecular function
Evidence codes: IEA electronic annotation

Genes annotated directly (1):
- BDH2 (3-hydroxybutyrate dehydrogenase 2): enables, IEA

GO term: 4-oxoproline reductase activity
Catalysis of the reaction: 4-hydroxy-L-proline + NAD+ = 4-oxoproline + NADH + H+.
Identifier: GO:0016617
Synonyms: hydroxy-L-proline oxidase activity
Parent terms: is a oxidoreductase activity, acting on the CH-OH group of donors, NAD or NADP as acceptor
